Organism: Nakaseomyces glabratus CBS 138
Source: Gene Ontology annotations
Aspect: molecular function
Evidence codes: IEA electronic annotation

Genes annotated directly (1):
- COF1 (cofilin): enables, IEA

GO term: actin filament severing activity
Binding to an actin subunit and promoting its dissociation from an actin filament by a local change in actin subunit conformation and orientation, and severing of filaments.
Identifier: GO:0003789
Synonyms: actin depolymerizing activity
Parent terms: is a protein-containing complex destabilizing activity
